Organism: Gallus gallus
Source: Gene Ontology annotations
Aspect: molecular function
Evidence codes: IEA electronic annotation

Genes annotated directly (2):
- A0A8V0ZKM4: enables, IEA
- FPGS (folylpolyglutamate synthase): enables, IEA

Further genes annotated to more specific terms (18):
A0A8V0ZDL9 CARNS1 GCLC GCLM GSS PAICS PPCS TPGS1 TTL TTLL1 TTLL10 TTLL11 TTLL2 TTLL4 TTLL5 TTLL6 TTLL7 TTLL9

GO term: acid-amino acid ligase activity
Catalysis of the ligation of an acid to an amino acid via a carbon-nitrogen bond, with the concomitant hydrolysis of the diphosphate bond in ATP or a similar triphosphate.
Identifier: GO:0016881
Synonyms: peptide synthase activity
Parent terms: is a ligase activity, forming carbon-nitrogen bonds
Child terms with annotated genes: tetrahydrofolylpolyglutamate synthase activity (1); glutamate-cysteine ligase activity (2); glutathione synthase activity (1); phosphopantothenate--cysteine ligase activity (1); phosphoribosylaminoimidazolesuccinocarboxamide synthase activity (1); tubulin-tyrosine ligase activity (1); carnosine synthase activity (1); protein-glycine ligase activity (2); protein-glutamic acid ligase activity (9); homocarnosine synthase activity (1)
